nurse cell apoptotic process
Drosophila melanogaster, Gene Ontology annotations

Any apoptotic process in a nurse cell. During late oogenesis, following the transfer of substances from the nurse cells to the oocyte, nurse cell remnants are cleared from the egg chamber by apoptotic process.

Identifier: GO:0045476
Synonyms: apoptosis of nurse cells; nurse cell programmed cell death by apoptosis; programmed cell death of nurse cells by apoptosis
Parent terms: is a developmental process involved in reproduction; is a programmed cell death involved in cell development; is a apoptotic process involved in development; part of oogenesis
Aspect: biological process
Evidence codes: IEA electronic annotation; IGI genetic interaction; IMP mutant phenotype; TAS traceable author statement

Genes annotated directly (11):
- Atg1 (Autophagy-related 1): involved in, IMP PMID:19557011
- cathD (cathepsin D): involved in, IMP PMID:19557011
- Dcp-1 (Death caspase-1): involved in, IGI with Drice PMID:17464325; IMP PMID:9422696; IEA
- DNaseII (Deoxyribonuclease II): involved in, IMP PMID:19557011
- Dp (DP transcription factor): involved in, TAS PMID:14616073
- Drep1 (DNA fragmentation factor-related protein 1): involved in, IMP PMID:19557011
- Drice (Death related ICE-like caspase): involved in, IGI with Dcp-1 PMID:17464325; IEA
- Dronc (Death regulator Nedd2-like caspase): involved in, IGI with Strica PMID:17464325
- lola (longitudinals lacking): involved in, IMP PMID:17336958; IEA
- spin (spinster): involved in, IMP PMID:19557011
- Strica (Ser/Thr-rich caspase): involved in, IGI with Dronc PMID:17464325
